Relations of Homo sapiens AP4B1 in curated interaction databases, through Pathway Commons

AP4B1 interacts with AP4E1 (IntAct/BioGRID/HPRD) [PMID 10436028, 11409905, 26496610, 32073997, 33961781]; AP4M1 (BioGRID/HPRD) [PMID 10436028, 33961781]; AP4S1 (IntAct/BioGRID/HPRD) [PMID 10436028, 26496610, 33961781]; ATG9A (BioGRID) [PMID 34369648]; BUB1 (DIP/HPRD) [PMID 12419313]; BUB1B (DIP/HPRD) [PMID 12419313]; DISC1 (BioGRID) [PMID 33961781]; E2F1 (BIND) [PMID 12808131]; FHIP1A (IntAct/BioGRID) [PMID 34882091]; FHIP1B (IntAct/BioGRID) [PMID 32073997, 34882091]; FIBP (IntAct/BioGRID) [PMID 17353931]; HNF4A (BIND) [PMID 14988562]; HOOK1 (IntAct/BioGRID) [PMID 28718761, 32073997]; IFITM3 (BioGRID) [PMID 34709727]; MAX (BIND) [PMID 12808131]; MYC (BIND/IntAct) [PMID 12808131, 21150319]; MYH7B (BioGRID) [PMID 33961781]; PLEKHA4 (BioGRID) [PMID 31091453]; POC1A (IntAct/BioGRID) [PMID 26638075]; POTEE (BioGRID) [PMID 33961781]; RPS6KA1 (BioGRID) [PMID 31678930]; TAF1 (BIND) [PMID 12808131]; TEPSIN (IntAct/BioGRID) [PMID 32073997, 32296183, 33961781]; TFRC (BioGRID) [PMID 34709727]; TMEM17 (IntAct/BioGRID) [PMID 26638075].
AP4B1 interacts with TUBA3C (BioGRID) [PMID 33961781]; XPO1 (BioGRID) [PMID 26673895]; ZNF576 (IntAct/BioGRID) [PMID 25416956, 31515488, 32296183].
AP4B1 is in a complex with AP4E1 (IntAct/CORUM) [PMID 10436028, 10611976, 14681455, 23167973]; AP4M1 (IntAct/CORUM) [PMID 10436028, 10611976, 14681455, 23167973]; AP4S1 (IntAct/CORUM) [PMID 10436028, 10611976, 14681455, 23167973].